Organism: Homo sapiens
Source: miEAA, GO Annotations indirect mature

microRNAs (90):
- hsa-miR-1224-3p
- hsa-miR-1237-5p
- hsa-miR-1260a
- hsa-miR-1260b
- hsa-miR-130b-5p
- hsa-miR-132-5p
- hsa-miR-146a-5p
- hsa-miR-146b-5p
- hsa-miR-1470
- hsa-miR-18a-3p
- hsa-miR-223-5p
- hsa-miR-25-5p
- hsa-miR-2681-3p
- hsa-miR-297
- hsa-miR-30a-3p
- hsa-miR-30d-3p
- hsa-miR-30e-3p
- hsa-miR-3160-3p
- hsa-miR-3180
- hsa-miR-3180-3p
- hsa-miR-3196
- hsa-miR-320a-3p
- hsa-miR-329-5p
- hsa-miR-335-3p
- hsa-miR-375-3p
- hsa-miR-377-5p
- hsa-miR-3924
- hsa-miR-3929
- hsa-miR-424-3p
- hsa-miR-4251
- hsa-miR-4267
- hsa-miR-4433a-3p
- hsa-miR-4433b-5p
- hsa-miR-4478
- hsa-miR-4487
- hsa-miR-4488
- hsa-miR-455-3p
- hsa-miR-4695-5p
- hsa-miR-4697-5p
- hsa-miR-4732-3p
- hsa-miR-4753-3p
- hsa-miR-4768-3p
- hsa-miR-4768-5p
- hsa-miR-485-5p
- hsa-miR-490-3p
- hsa-miR-532-3p
- hsa-miR-541-3p
- hsa-miR-548ad-3p
- hsa-miR-551b-5p
- hsa-miR-558
- hsa-miR-567
- hsa-miR-5684
- hsa-miR-589-5p
- hsa-miR-593-5p
- hsa-miR-6075
- hsa-miR-6086
- hsa-miR-637
- hsa-miR-6499-3p
- hsa-miR-6511a-3p
- hsa-miR-6511b-3p
- hsa-miR-6515-3p
- hsa-miR-6516-5p
- hsa-miR-654-5p
- hsa-miR-658
- hsa-miR-665
- hsa-miR-6750-3p
- hsa-miR-6769a-5p
- hsa-miR-6769b-5p
- hsa-miR-6804-3p
- hsa-miR-6809-3p
- hsa-miR-6816-5p
- hsa-miR-6817-3p
- hsa-miR-6833-3p
- hsa-miR-6846-5p
- hsa-miR-6848-5p
- hsa-miR-6850-3p
- hsa-miR-6852-5p
- hsa-miR-6865-3p
- hsa-miR-6873-3p
- hsa-miR-6884-5p
- hsa-miR-7-5p
- hsa-miR-7110-3p
- hsa-miR-7153-5p
- hsa-miR-7845-5p
- hsa-miR-7851-3p
- hsa-miR-7977
- hsa-miR-891a-3p
- hsa-miR-92a-2-5p
- hsa-miR-96-3p
- hsa-miR-98-5p

microRNA set: ADP phosphatase activity (GO:0043262)
